GO term: hemostasis
Species: Sus scrofa
Database: Gene Ontology annotations
Description: The stopping of bleeding (loss of body fluid) or the arrest of the circulation to an organ or part.
Identifier: GO:0007599
Parent terms: is a regulation of body fluid levels
Child terms with annotated genes: blood coagulation (69)
Aspect: biological process
Evidence codes: IEA electronic annotation; ISS sequence or structural similarity

Genes annotated directly (1):
- VWF (von Willebrand factor): involved in, IEA; ISS

Further genes annotated to more specific terms (68):
- UBASH3B (ubiquitin associated and SH3 domain containing B)
- P2RY12 (purinergic receptor P2Y12)
- ANGPTL6 (angiopoietin like 6)
- SERPIND1 (serpin family D member 1)
- RASA3 (RAS p21 protein activator 3)
- PEAR1 (platelet endothelial aggregation receptor 1)
- LOC100520680 (platelet factor 4)
- ANGPTL4 (angiopoietin like 4)
- BLOC1S4 (biogenesis of lysosomal organelles complex 1 subunit 4)
- ANGPTL2 (angiopoietin like 2)
- F2RL1 (F2R like trypsin receptor 1)
- THBS1 (thrombospondin 1)
- F7 (coagulation factor VII)
- ITGB3 (integrin subunit beta 3)
- F13A1 (coagulation factor XIII A chain)
- CD40LG (CD40 ligand)
- TFPI (tissue factor pathway inhibitor)
- GATA1 (GATA binding protein 1)
- F2 (coagulation factor II, thrombin)
- STXBP1 (syntaxin binding protein 1)
- PDGFRA (platelet derived growth factor receptor alpha)
- F12 (coagulation factor XII)
- GP1BB (glycoprotein Ib platelet subunit beta)
- F13B (coagulation factor XIII B chain)
- GP9 (glycoprotein IX platelet)
- FERMT3 (FERM domain containing kindlin 3)
- F8 (coagulation factor VIII)
- TREML1 (triggering receptor expressed on myeloid cells like 1)
- GP5 (glycoprotein V platelet)
- PPIA (peptidylprolyl isomerase A)
- ANGPTL1 (angiopoietin like 1)
- P2RY1 (purinergic receptor P2Y1)
- ENTPD1 (ectonucleoside triphosphate diphosphohydrolase 1)
- TYRO3 (TYRO3 protein tyrosine kinase)
- ADRA2A (adrenoceptor alpha 2A)
- F2RL3 (F2R like thrombin or trypsin receptor 3)
- ADRA2C (adrenoceptor alpha 2C)
- F10 (coagulation factor X)
- TFPI2 (tissue factor pathway inhibitor 2)
- PROC (protein C, inactivator of coagulation factors Va and VIIIa)
- PLG (plasminogen)
- F3 (coagulation factor III, tissue factor)
- F2RL2 (coagulation factor II thrombin receptor like 2)
- FGG (fibrinogen gamma chain)
- FGB (fibrinogen beta chain)
- VKORC1 (vitamin K epoxide reductase complex subunit 1)
- FN1 (fibronectin 1)
- ANGPTL7 (angiopoietin like 7)
- ADRA2B (adrenoceptor alpha 2B)
- F11 (coagulation factor XI)
- F5 (coagulation factor V)
- ANGPT4 (angiopoietin 4)
- MPIG6B (megakaryocyte and platelet inhibitory receptor G6b)
- ITPR3 (inositol 1,4,5-trisphosphate receptor type 3)
- ANGPT2 (angiopoietin 2)
- ANGPT1 (angiopoietin 1)
- FGL1 (fibrinogen like 1)
- TUBB1 (tubulin beta 1 class VI)
- FGA (fibrinogen alpha chain)
- HRG (histidine rich glycoprotein)
- F9 (coagulation factor IX)
- RAP2B (RAP2B, member of RAS oncogene family)
- APOH (apolipoprotein H)
- STXBP3 (syntaxin binding protein 3)
- HGFAC (HGF activator)
- AXL (AXL receptor tyrosine kinase)
- F2R (coagulation factor II thrombin receptor)
- ANGPTL3 (angiopoietin like 3)
